# Nucleus of the lateral lemniscus, ventral part

Organism: Mus musculus
Source: Enrichr library Allen Brain Atlas
Set type: genes expressed above or below the brain average in a brain structure
Resource: http://www.brain-map.org/

Up-regulated or higher (301):
Mgp, P2rx3, Ada, Nid1, Gstcd, Ifrd2, Iapp, Ctse, Marchf3, Itih2, Frrs1, Kif15, OR8H1, Ednra, Hyal3, Icos, Serping1, G6pc2, Hsf5, Mmp11, Hmgcs2, Gcgr, Slc43a1, Zfp36, Acoxl,
Pip, Phpt1, Tespa1, Lrig3, UGT1A4, Ybey, Or51i1, Ptpn6, Mogat1, Fbxo30, Sdr16c5, Cyp1a2, Or1b1, Foxh1, Ccr2, Sgk2, Apln, Taf3, Tnni3, Mrgpre, Slc13a3, Etaa1, Igfbp3, Or8i2, Rrh,
Myo1c, Xaf1, Myh3, Mylk, Mthfd2, Myom1, Slc24a1, Cntd1, Tspo2, Asgr2, Lyg1, Ankk1, Vwa1, Pla2r1, Slc16a12, Myl9, Ptger4, Dctd, ACSM2A, Adamts13, Arl14, Aoah, C2cd3, Crispld2, Gypc,
Adamtsl5, Notch2, Vangl2, Krt79, Vpreb3, Gata4, Nr0b1, Gfap, Cd177, Dppa4, Slc34a3, Ahnak, C6ORF118, Scn3a, Cnga2, Parp12, Ino80c, Lrrc19, Tinagl1, Pgk2, Lrrc69, Cdc25a, Stat2, Slc46a3, Slc6a20b,
KIAA1751, Gjd3, Mynn, Slc13a1, Lrrc18, Lck, D2hgdh, Hgd, Tmem129, Actl9, Aebp1, Gbp4, Cfb, Nat8, Upp1, Vwde, Slc22a6, Slc44a4, Rasip1, C5ORF28, Hoxc9, Actbl2, Dnase2a, Or13d1, Usp25,
Cdc42ep5, Fitm1, Nkain4, Pfn4, Styk1, Slc67a2, Med8, Pign, Bgn, Aqp2, Arl9, Cd84, Vtn, Il1rl1, Efemp1, Nsun3, Syde1, Col13a1, Slc47a1, Ubl4b, Mcat, Cav1, Lpo, ZNF595, Lsm2,
Accs, Bloc1s1, Gtf2a2, C3ORF14, Ubxn2a, C5ORF46, Pdzk1, Ldlrad3, Angpt1, C14ORF93, Icam2, Kcnk5, Det1, Hsd17b2, Trappc6a, Cngb3, Chrna9, Tas1r3, Zfp551, Tspan8, Ftcd, Gch1, Rfesd, Mfng, Il1r2,
Chst9, Rnase6, Nup42, Vwf, Gxylt1, Gfpt2, CST9L, Sdcbp2, Impa2, Clec11a, Klrg2, Rilp, Ermap, Ccn5, Cyp2e1, Tmem150b, Lypd5, Rnase4, Awat2, Pigv, Mrc2, C2, Nhlrc3, Lsm12, Zfp82,
Kif16b, CALML5, Zswim3, Rlbp1, Klf15, Angpt2, Oas2, Dnase1l3, Lyzl4, Myo5c, Prdm9, Ankrd2, Plek2, Btbd16, Ildr1, Serpine1, Plin5, S100a3, Plac1, Zfp263, Tmem150a, Rpe65, Fancc, Opn1sw, C19ORF38,
C2ORF49, Abca9, ZNF226, C5ORF45, Kcnq4, Cdk1, Csn2, Slc38a11, Fgr, Psmb8, Mustn1, Spdef, CSHL1, Adcy7, Sox18, Cd74, Tmem213, OR5J2, Tram1, Sstr5, Lrtm1, Enam, Mmp20, Bpifc, Adam28,
Tmem215, Anxa1, Masp2, Mettl4, Colec12, Capn9, Cst6, Rnf183, Ptger2, Slc5a11, Cyp20a1, Lipm, Gpc6, Sp110, KRTAP13-2, Osr1, Mocos, Tcaf2, Mefv, Rnase13, Proc, Bet1, Adora3, Chic2, Necap2,
Gata3, Ints9, Nox4, Cd209b, Antxr2, Col1a1, Myo1f, B3gnt7, Ears2, Ly6g5c, Cd320, Efcab9, Plcxd3, Ddx21, Ubqlnl, C15ORF40, Cp, Rgr, Nfe2l3, Socs4, Stk24, Or4k2, Cd200r1, Apoh, Scn5a,
Uhrf1

Down-regulated or lower (300):
Abhd14a, Abl2, Actr1b, Adgrf1, Adgrf5, Ajap1, Alg6, Amt, Ankrd13d, Ankrd39, Ankrd46, Ankrd52, Ankrd6, Anks3, Ap1g1, Ap2a2, Ap3b2, Arpc3, Asah1, Ate1, Atg16l1, Atl1, Atp2b1, Atp6ap1, Aurkaip1,
Bpnt1, Brip1, Bub3, Bysl, C15ORF27, C19ORF68, C22ORF23, C4ORF46, C8ORF46, Ca11, Cacna1d, Cbll1, Ccdc117, Ccdc47, Ccdc97, Ccnd1, Ccndbp1, Cd300lg, Cdk10, Cdk5rap1, Chd8, Chrna2, Clint1, Clk2, Clpx,
Cnpy3, Cntnap3, Copz1, Cpne8, Cpsf1, Cpsf4, Cpsf6, Cpsf7, Cramp1, Crhr2, Crmp1, Crocc, Cryzl1, Csde1, Cspp1, Ctdp1, Cul4b, Cyc1, Dbnl, Dctn4, Dnajc17, Dnajc6, Dnttip2, Drc10, Dtx3,
Dusp9, Dym, Ehd2, Eid2b, Eif2s1, Eif4e3, Epha6, Eps15, Evx1, Exoc3, Exoc7, Faf2, Fam117b, Far1, Fbxl16, Fbxl19, Flrt1, Flrt3, Fubp3, Galntl6, Galr2, Garnl3, Gas2l1, Gas2l3, Gigyf1,
Glt6d1, Gnai3, Gnl3l, Gorasp2, Gpr19, Gprasp1, Grb2, Grip1, Gucy1b1, Hcfc1, Hdgfl2, Hnrnpc, Hprt1, Hspa2, Htatip2, Huwe1, Idh3a, Ift81, Iglon5, Ip6k2, Ipo5, Jag2, Jpt1, Kat8, Kctd20,
Kdm4d, Kdm5d, Khsrp, Klhl29, Ldb1, Ldha, Lhx9, Lin52, Lin7c, Lin9, Lingo2, Lmbrd2, Lmod3, Lrrc8d, Lrrn2, Lsm10, Lypd3, Maco1, Map3k12, Mcm3ap, Meaf6, Med10, Mettl9, Mfsd12, Mid1,
Mier2, Mindy1, Morc3, Morn1, Mrtfa, Mta1, Mtch1, Mtmr3, Myo9b, Nagk, Napa, Nbea, Ndufa7, Ndufb10, Ngrn, Nin, Nlgn2, Nop58, Npy, Nr2c2, Ntaq1, Numbl, Os9, Pak1ip1, Pdp1,
Phf3, Phlpp2, Pja1, Plaur, Plekhm1, Polr2a, Pou5f2, Ppp1r13b, Ppp1r2, Ppp1r9a, Ppp3ca, Prkce, Prpf18, Prpf38b, Prrc2b, Psd, Psma1, Psma5, Psmd8, Psme3ip1, Ptbp2, Ptpn5, Ptprh, Ptprn, Qsox2,
Rab12, Rab14, Rabgap1, Ralgapb, Ramp2, Rb1, Rbbp9, Rbfox2, Rbm15, Rcan1, Reps1, Rfx3, Rgl1, Rhbdl3, Riox2, Rnf186, Rpl30, Rpl35, Rprd1a, Rps26, Rps27a, Rps6ka2, Rtl5, Samd12, Scap,
Sdhb, Sema6c, Sez6l, Sfpq, Sgsm2, Sh3rf1, Slc22a23, Slitrk3, Snapc2, Socs3, Spcs2, Spock3, Srp14, Srp72, Srsf2, Srsf3, Ssbp3, Ssr4, Stra8, Stx12, Sugp2, Susd4, Syn2, Synj2bp, Synpo,
Taf1, Tbk1, Tceal6, Tcf20, Tet2, Thoc5, Timm13, Tk2, Tmem201, Tmem54, Tmem68, Top2b, Tox4, Tpm3, Trmt1, Trub1, Uba2, Ubxn6, Uhrf2, Upf3a, Usp12, Usp22, UTP14C, Utp18, Vps29,
Wasf1, Wdr74, Wdr77, Wipf2, Xrn1, Zbtb2, Zbtb7a, Zdhhc17, Zdhhc22, Zeb1, Zer1, Zfp142, Zfp428, Zfp512b, Zfp579, Zfp628, Zfr2, Zfyve27, Zmym2, Zmynd15, Zmynd8, ZNF25, ZNF3, Zw10, Zwint
